Gene list: phb2
Organism: Homo sapiens
Source: Harmonizome dataset GeneRIF Biological Term Annotations
Set type: biological term
Association: gene-biological term associations from literature-supported statements describing functions of genes
Measurement: association by literature curation
prohibitin 2.  (NCBI Entrez Gene Database, 11331)

Genes (7):
ARFGEF3, ESR1, PHB1, PHB2, RNF2, TFCP2, TP53I3
